microRNA set: ATP5G2
Species: Homo sapiens
Database: miEAA, miRTarBase mature

microRNAs (4):
- hsa-miR-125a-5p
- hsa-miR-149-5p
- hsa-miR-185-5p
- hsa-miR-629-5p
